Organism: Homo sapiens
Source: Orphanet rare diseases and associated genes

Associated genes (1):
- CD151 (CD151 molecule (Raph blood group)): disease-causing germline mutation(s), PMID:15265795

Disease: Nephrotic syndrome-epidermolysis bullosa-sensorineural deafness syndrome
A rare, genetic, renal disease characterized by hereditary nephritis leading to nephrotic syndrome and end-stage renal failure associated with sensorineural hearing loss and pretibial skin blistering followed by atrophy. Other reported manifestations include bilateral lacrimal duct stenosis, dystrophic teeth and nails, bilateral cervical ribs, unilateral kidney, distal vaginal agenesis and anemia due to beta-thalassemia minor.
Identifier: ORPHA:300333
Parent terms: is a Rare syndromic genetic deafness; is a Epidermolysis bullosa simplex with extracutaneous involvement; is a Disorder with multisystemic involvement and glomerulopathy
